# Cajal body

Organism: Homo sapiens
Source: Gene Ontology annotations
Aspect: cellular component
Evidence codes: IBA biological aspect of ancestor; IDA direct assay; IEA electronic annotation; IMP mutant phenotype; ISS sequence or structural similarity; TAS traceable author statement

A class of nuclear body, first seen after silver staining by Ramon y Cajal in 1903, enriched in small nuclear ribonucleoproteins, and certain general RNA polymerase II transcription factors; ultrastructurally, they appear as a tangle of coiled, electron-dense threads roughly 0.5 micrometers in diameter; involved in aspects of snRNP biogenesis; the protein coilin serves as a marker for Cajal bodies. Some argue that Cajal bodies are the sites for preassembly of transcriptosomes, unitary particles involved in transcription and processing of RNA.

Genes annotated directly (40):
- PRPF3 (pre-mRNA processing factor 3): located in, IDA PMID:15257298
- NOP58 (NOP58 ribonucleoprotein): located in, IDA PMID:16687569
- U2AF1 (U2 small nuclear RNA auxiliary factor 1): located in, TAS PMID:1388271
- FMR1 (fragile X messenger ribonucleoprotein 1): located in, IDA PMID:24204304; IEA
- LSG1 (large 60S subunit nuclear export GTPase 1): located in, IDA PMID:16209721; IEA
- USPL1 (ubiquitin specific peptidase like 1): is active in, IBA | located in, IDA PMID:22878415; IDA PMID:24413172; IEA
- AK6 (adenylate kinase 6): located in, IDA PMID:16079131; IEA
- SIRAL1 (SIR2 antiphage like 1): located in, IDA PMID:24569877; IEA
- ANGEL2 (angel homolog 2): located in, IDA PMID:17178830
- ISG20 (interferon stimulated exonuclease gene 20): located in, IDA PMID:16514659; IEA
- HNRNPA2B1 (heterogeneous nuclear ribonucleoprotein A2/B1): located in, ISS
- OIP5 (Opa interacting protein 5): located in, IDA PMID:17284516
- FBLL1 (fibrillarin like rRNA 2'-O-methyltransferase 1): is active in, IBA
- ZC3H8 (zinc finger CCCH-type containing 8): located in, IDA PMID:23932780
- HABP4 (hyaluronan binding protein 4): located in, IDA PMID:19523114; IEA
- SART3 (spliceosome associated factor 3, U4/U6 recycling protein): located in, IDA PMID:12578909; IEA
- SNRPC (small nuclear ribonucleoprotein polypeptide C): located in, IDA PMID:10068039
- LSM10 (LSM10, U7 small nuclear RNA associated): located in, IDA PMID:11574479
- PRPF4 (pre-mRNA splicing tri-snRNP complex factor PRPF4): located in, IDA PMID:15257298
- WRAP53 (WD repeat containing antisense to TP53): is active in, IBA | located in, IDA PMID:19179534; IDA PMID:19285445; IDA PMID:21072240; IDA PMID:22547674; 3 more
- SCARNA5 (small Cajal body-specific RNA 5): located in, IMP PMID:25467444
- FBL (fibrillarin rRNA 2'-O-methyltransferase): is active in, IBA | located in, IDA PMID:16687569; IEA
- GEMIN4 (gem nuclear organelle associated protein 4): located in, IDA PMID:10725331
- ZPR1 (ZPR1 zinc finger): is active in, IBA | located in, IDA PMID:11283611; IDA (exists during mitotic S phase) PMID:17068332; IDA PMID:22422766; IEA
- NPAT (nuclear protein, coactivator of histone transcription): located in, IDA PMID:15988025; IDA PMID:17068332; IDA PMID:17577209; IDA PMID:19170105; 1 more
- SART1 (spliceosome associated factor 1, recruiter of U4/U6.U5 tri-snRNP): located in, IDA PMID:16687569
- ZNF473 (zinc finger protein 473): located in, IDA PMID:16714279
- TOE1 (target of EGR1, exonuclease): is active in, IBA | located in, IDA PMID:17178830
- ICE2 (interactor of little elongation complex ELL subunit 2): located in, IDA PMID:23932780
- CDK2 (cyclin dependent kinase 2): located in, IDA PMID:10995387; IEA
- ELL (elongation factor for RNA polymerase II): located in, IDA PMID:22195968; IDA PMID:23932780; IEA
- COIL (coilin): is active in, IBA | located in, IDA PMID:12757932; IDA PMID:16687569; IDA PMID:17577209; IDA PMID:22547674; 1 more
- SMN1 (survival of motor neuron 1, telomeric): is active in, IBA | located in, IDA PMID:11283611; IDA PMID:17068332; IEA
- VRK1 (VRK serine/threonine kinase 1): located in, IDA PMID:21920476; IEA
- PRPF31 (pre-mRNA processing factor 31): located in, IDA PMID:11867543; IEA
- HINFP (histone H4 transcription factor): located in, IDA PMID:15988025
- EFTUD2 (elongation factor Tu GTP binding domain containing 2): located in, IDA PMID:15257298
- SRRM2 (serine/arginine repetitive matrix 2): located in, IDA PMID:17577209
- ICE1 (interactor of little elongation complex ELL subunit 1): located in, IDA PMID:22195968; IDA PMID:23932780; IEA
- USH1G (USH1 protein network component sans): located in, IDA PMID:34023904; IEA

Genes annotated directly: located in, IEA (26):
SCARNA17, GAR1, PHAX, RDM1, NHP2, MIR1843, GARIN3, ANKS1B, SNHG21, HMBOX1, TGS1, EWSR1, UBL5, XPO1, ARIH1, DDX46, TRIM22, NOP10, FRG1, SNHG22, HSPB7, DDX42, SMNDC1, EAF1, SNHG10,
DKC1

Shown not to apply (1):
- SHQ1 (SHQ1, H/ACA ribonucleoprotein assembly factor): located in, IDA PMID:19383767

Complexes and other annotated entities (21):
- ATOH7 (atonal bHLH transcription factor 7): located in, IEA
- HSALNT0185282: located in, IEA
- HSALNT0222827: located in, IEA
- HSALNT0238901: located in, IEA
- HSALNT0267489: located in, IEA
- HSALNT0366440: located in, IEA
- HSALNT0378854: located in, IEA
- HSALNT0378855: located in, IEA
- HSALNT0382662: located in, IEA
- HSALNT0382663: located in, IEA
- HSALNT0382664: located in, IEA
- non-coding RNA: located in, IEA
- non-protein coding lnc-LIPG-13:1: located in, IEA
- non-protein coding lnc-LIPG-13:3: located in, IEA
- non-protein coding lnc-LRRC38-8:1: located in, IEA
- PREDICTED lncRNA (TCONS_00085949): located in, IEA
- PREDICTED lncRNA (TCONS_00085950): located in, IEA
- PREDICTED lncRNA (TCONS_00085956): located in, IEA
- scRNA (ENSG00000281159.1): located in, IEA
- small nucleolar RNA host gene 10: located in, IEA
- small nucleolar RNA host gene 22: located in, IEA

Identifier: GO:0015030
Synonyms: coiled body
Parent terms: is a nuclear ribonucleoprotein granule
Child terms with annotated genes: box H/ACA scaRNP complex (4)
